Organism: Danio rerio
Source: Alliance of Genome Resources curated wild-type expression
Aspect: zebrafish anatomy

Genes expressed here (2):
- myod1 (myogenic differentiation 1): (Hatching:Long-pec, RNA in situ) PMID:23144999
- scxa (scleraxis bHLH transcription factor a): (Larval:Days 21-29, RNA in situ) PMID:31100023

Structure: protractor hyoidei
Muscle located on ventral side of the head, linking the ventral hyoid arch to the dentary. Innervated by ramus mandibularis V and ramus hyoides VII.  Formed by the intermandibularis posterior and ventral interhyoideus.
Identifier: ZFA:0000612
Synonyms: protractor hyoideus; protractors hyoidei
Parent terms: is a hyoid muscle
